Organism: Bos taurus
Source: Gene Ontology annotations
Aspect: biological process
Evidence codes: IBA biological aspect of ancestor

Genes annotated directly (1):
- SHCBP1L (SHC binding and spindle associated 1 like): involved in, IBA

GO term: male meiosis cytokinesis
A cell cycle process that occurs as part of the male meiotic cell cycle and results in the division of the cytoplasm of a cell to produce two daughter cells.
Identifier: GO:0007112
Synonyms: cytokinesis after male meiosis; cytokinesis involved in male meiotic cell cycle
Parent terms: is a meiotic cytokinesis; part of male meiotic nuclear division
